respiratory growth: normal (ethanol | glycerol)
Saccharomyces cerevisiae S288C, Saccharomyces Genome Database phenotype annotations

Parent terms: is a respiratory growth: normal

Genes whose perturbation gives this phenotype (1):
- AAC3 (ADP/ATP carrier protein AAC3): null, classical genetics PMID:2165073
